Organism: Homo sapiens
Source: Rat Genome Database disease ontology annotations
Evidence codes: IAGP association of genotype and phenotype

Genes annotated directly (1):
- MAP3K20 (mitogen-activated protein kinase kinase kinase 20): IAGP from OMIM; IAGP from ClinVar PMID:25741868

Disease: Split-Foot Malformation with Mesoaxial Polydactyly
Identifier: DOID:9008338
Synonyms: SFMMP; SPLIT-FOOT MALFORMATION-MESOAXIAL POLYDACTYLY SYNDROME
Parent terms: is a split hand-foot malformation; is a polydactyly; is a Congenital Limb Deformities
